# OCI-M2

Organism: Homo sapiens
Source: Enrichr library DepMap CRISPR GeneDependency CellLines 2023
Set type: genes whose CRISPR knockout reduces the fitness of a cancer cell line
Resource: https://depmap.org/

Genes (544):
ABRAXAS1 ACSL3 ACTL8 ACTR5 ADAT2 ADAT3 ADRM1 ADSS2 AK2 ALKBH7 ANKRD11 ANKRD52 AQP7 ARHGAP27 ARID2 ARL10 ARMC5 ARMH1 ATF1 ATIC ATOH1 ATOSB ATP1B3 ATP2B1 ATP5PO
ATRX ATXN10 AURKAIP1 B3GAT2 BAD BARD1 BCS1L BET1 BMPR1A BRAT1 BRCA2 BRD7 BSG BTBD17 C17orf58 C19orf25 C1D C1QBP C1QTNF9B CAB39 CAD CAND1 CASC3 CASTOR2 CBFB
CCDC137 CCL4 CCNC CDC25A CDC50B CDK2AP2 CDK5RAP3 CEP152 CEP57 CEP97 CFAP77 CHCHD3 CHD8 CIAO2A CIRSR CITED2 CLPB CMIP CNOT2 COA5 COA6 COA7 COASY COQ2 COX11
COX14 COX4I1 COX5B COX6C CPLX2 CRIPT CROCC CS CSK CSTF2 CWC25 CXCL2 CYFIP1 CYP11A1 DAP DARS2 DCAF10 DCP2 DCTN1 DDA1 DDX1 DDX17 DDX39A DERL3 DGKD
DHODH DIDO1 DLD DLST DNAJA1 DNAJC2 DNLZ DOCK6 DOCK7 DOLK DPH1 DPH2 DPH6 DPPA2 DROSHA E2F3 EARS2 EDC4 EED EEF1A2 EEF1D EFNA3 EFR3A EHMT2 EIF5AL1
EIPR1 ELAVL3 EMC1 EMC4 EMC6 EMC8 ENDOG ENKD1 EP300 ERAL1 ESYT1 EXOC7 FA2H FAF2 FAHD2A FAM168A FAM174C FAM229A FAM50A FOXO3B FPGS FUT4 GADD45GIP1 GATA1 GATB
GATC GEN1 GLRX5 GMNN GOLGA2 GOLGA6L6 GOLGA7 GOLGA8M GOLGA8N GOLGA8R GOLT1B GOT2 GPAT2 GPI GRK6 H1-2 H2AC7 H2BC3 H3-3B H3C11 H3C4 HARS2 HDAC7 HECTD1 HES4
HEXIM1 HHEX HIC2 HIF1AN HIKESHI HIP1 HK2 HLA-C HNRNPA0 HNRNPA1 HNRNPA1L2 HSP90AA1 HTT HUS1 HYI ICAM3 ICE2 IDH3A IER3 IGF2BP1 IL36G IL9R IMMT IMPDH2 INTS14
IPPK IQSEC3 IRGC ISCA1 ISG15 ITPKC IWS1 KCTD10 KCTD5 KDM1A KDSR KEAP1 KGD4 KHDC4 KIF14 KLF1 KLF16 KMT2D KNTC1 KRABD5 KRT33A KRTAP10-1 KRTAP10-11 KRTAP10-8 KRTAP10-9
KRTAP19-7 KRTAP9-6 L3MBTL3 LAGE3 LAMTOR4 LARS2 LCMT1 LDB1 LDLR LGALS7B LGI1 LIAS LIG3 LIN28B LIN9 LMO2 LRRC8E LSM12 LSM14A LUC7L2 LYSET MALL MAP1LC3B MAP2K1 MBD3
MBTD1 MCCD1 MDC1 MED10 MED19 METTL1 MICOS10 MIEF1 MIPEP MLX MMACHC MMGT1 MOG MRE11 MRM2 MRPL11 MRPL12 MRPL14 MRPL15 MRPL17 MRPL19 MRPL2 MRPL23 MRPL24 MRPL28
MRPL3 MRPL40 MRPL42 MRPL46 MRPL47 MRPL48 MRPL54 MRPL58 MRPL9 MRPS15 MRPS18B MRPS2 MRPS26 MRPS28 MRPS30 MRPS31 MRPS35 MRPS6 MRPS7 MRPS9 MT1G MTCH2 MTFMT MTRFR MYB
MYH11 NAA35 NACA2 NAMPT NASP NDE1 NDUFA2 NDUFA6 NDUFA8 NDUFB4 NDUFB5 NDUFS2 NDUFV1 NEU1 NFRKB NFYA NRAS NSFL1C NSRP1 NSUN4 NXT1 OGA ONECUT3 OR10A4 OR13F1
OR1D5 OR4C46 ORC3 OVGP1 P4HTM PABIR1 PARL PBRM1 PBX2 PBX4 PCGF1 PDCD6IP PDCL3 PDE4A PDPR PDSS1 PDZD8 PEF1 PEX1 PGP PHF8 PHGR1 PITPNC1 PNISR PNRC2
POLG2 POLQ POLR1G PPARGC1B PPCS PPP1R15A PPP1R1A PPP1R35 PPP1R3E PPP6C PQBP1 PRCC PRDM10 PRKACA PRKRIP1 PRMT7 PSMG1 PSTK PTTG1 PUM1 QTRT1 RAB1A RAC3 RASL10A RAVER1
RBM10 RBM15 RBM6 RBSN RC3H1 RCC1L RCHY1 RCN2 RCOR1 REG1B REM1 RETREG3 REV3L RFK RGP1 RGPD4 RHBDF1 RHOC RIF1 RILP RING1 RIPK3 RIT1 RNF168 RPRD2
RPUSD4 RREB1 RSAD1 RTN4IP1 RTRAF RUNX1 SDC3 SDHB SEPHS2 SEPSECS SETD5 SHLD2 SHOC2 SHROOM1 SHROOM3 SINHCAF SLC11A2 SLC16A1 SLC16A5 SLC20A1 SLC25A19 SLC25A26 SLC25A38 SLC25A51 SLC39A10
SLC4A7 SLFNL1 SLIRP SMARCC1 SMIM7 SNX14 SOCS5 SPAG5 SPATS1 SRSF9 SSBP3 SSBP4 SSX5 STAT3 STEAP3 STEEP1 STUB1 STX4 STXBP3 SUCLA2 SUPT20H SURF4 SUZ12 SVBP SWSAP1
SYNCRIP TACC1 TAF6L TBC1D5 TCAF1 TCERG1 TCF3 TECR TFAP4 TGFBRAP1 THAP5 TMEM132A TMEM167A TMEM181 TMEM205 TMEM41B TMEM94 TMEM97 TMX2 TOMM70 TPM2 TPRKB TRIR TRMT6 TRMT61A
TSEN34 TSFM TSLIG3B TSPAN31 TUBB3 TUBB4B TUBD1 TUFM TWF2 TWNK TXLNA UBA5 UBA6 UBE2G2 UBE2K UBE2V1 UBIAD1 UCHL5 UFC1 UFL1 UFM1 ULBP2 UMPS UNC45A UQCC2
UQCR10 UQCR11 USP14 USP18 USP30 VCPIP1 VEZT VPS36 VPS37C VPS45 VPS52 VTI1B WAC WAPL WARS2 WDFY3 WDR48 WSB2 XRCC2 YIPF2 YME1L1 YPEL1 ZBTB2 ZC3H10 ZC3H4
ZDHHC11 ZFP69 ZFP91 ZFPM1 ZFR ZNF124 ZNF217 ZNF284 ZNF333 ZNF639 ZNF658 ZNF680 ZNF687 ZNF730 ZNF747 ZNF91 ZNHIT1 ZSWIM4 ZW10
